Organism: Drosophila melanogaster
Source: Alliance of Genome Resources disease annotations
Evidence codes: IEA electronic annotation

Associated genes (1):
- up (upheld): implicated via orthology, IEA based on TNNT1 (Hsa)

Disease: nemaline myopathy 5B
A nemaline myopathy that has material basis in autosomal recessive inheritance of a homozygous or compound heterozygous mutation in the TNNT1 gene on chromosome 19q13, with childhood onset.
Identifier: DOID:0081374
Synonyms: NEM5B; NEMALINE MYOPATHY 5B, AUTOSOMAL RECESSIVE, CHILDHOOD-ONSET
Parent terms: is a autosomal recessive disease; is a nemaline myopathy 5
